Organism: Homo sapiens
Source: Harmonizome dataset CM4AI U2OS Cell Map Protein Localization Assemblies
Set type: biological term
Association: protein-biological term associations from integrated AP-MS interactions and IF imaging
Measurement: association by data aggregation

Genes (10):
NAA50, CLDND1, SSX4B, SELENBP1, RPS19BP1, ACOX1, KDM6A, RPL7L1, TP53TG5, LRCH1

Gene set: No annotation - 15
